Set: Liver Dysplastic Nodule
Species: Homo sapiens
Database: Enrichr library DisGeNET
Set type: genes associated with a disease
Resource: https://www.disgenet.org

Genes (9):
STAT5B, IGF1, VDR, CDKN2A, STAT5A, MUC2, IL15, ACTN4, TP53
